# Skin toxicity

Organism: Homo sapiens
Source: Enrichr library DisGeNET
Set type: genes associated with a disease
Resource: https://www.disgenet.org

Genes (26):
ABCB1, ABCG2, AREG, ARG1, CA14, CCND1, EGF, EGFR, EREG, FANCD2, FCGR3A, GSTA1, GSTP1, HGF, IKZF3, IL31, IL33, KRAS, LIFR, LIG3, MLH1, MTHFR, SOD2, TGFB1, TP53,
XRCC1
